# CPXCR1 (CPX chromosome region candidate 1)

Organism: Homo sapiens
Source: ChEA3, GTEx co-expression library
Content: the 300 genes whose expression follows the factor's most closely across GTEx samples

Co-expressed genes (300):
TGIF2LX, CBLL2, FAM47A, ARL13A, CYLC1, UBE2DNL, FAM47B, CXorf66, DDX53, CT83, CNBD1, CATSPERH, LINC00301, SPATA16, ACRV1, PPP1R2C, C1orf185, MS4A5, TENT5D, C4orf17, FAM47C, H2AP, SPATA4, SMAD1-AS2, ZCCHC13,
KCNU1, ASB17, DEUP1, IQCM, CCDC62, TSGA13, DIAPH3-AS1, CABYR, CASC16, ADAD1, LINC00347, CFAP206, MIR663AHG, LINC00658, CATSPERT, PDZD9, ETDB, ADAM32, BTG4, SPATA17, GK2, GRM7-AS3, CCDC54, EQTN, INSL6,
TPD52L3, IGSF11-AS1, TGIF2LY, SSMEM1, TTC29, SPACA1, LINC02369, CDKN3, ROPN1B, SUN3, LINC02492, ADAM30, DAB1-AS1, CCDC110, PP2D1, FAM24A, CFAP210, ZPBP, GTSF1, KIRREL3-AS2, PDCL2, LINC01584, PPP1R2B, SPANXN3, TSBP1,
SPACA7, PPP3R2, LCA5L, PABPC3, CRPPA-AS1, LYZL1, TEX47, ZBTB20-AS1, TXNDC8, LINC01192, SLCO6A1, PSD2-AS1, GKAP1, C11orf65, LINC00690, TEX55, TSSK1B, ROPN1L, PIH1D2, ADAM18, KIF2B, LINC01304, SPMIP2, CCDC83, PAPOLB,
DIAPH3-AS2, ROPN1, SLIT2-IT1, FAM170A, SPATA31G1, TEX56P, BRDT, PDHA2, RGSL1, TMCO2, CCDC7, ADAM29, LINC01539, LINC02241, CIMIP7, TTTY12, SLC9B1, SPA17, SUN5, ATXN3L, AKAP14, RNASE11, CHCT1, RPGRIP1, ERICH6,
LINC00927, PGK2, LYZL2, LINC00635, PLCZ1, IQUB, TMCO5A, DDI1, TMEM225, SOX30, SLC25A52, ANKRD7, DDX20, MAEL, ZC3H11D, BOD1L2, CCER1, ZFAND4, SPATS1, LRRIQ3, NT5C1B, CT62, F11-AS1, STARD6, CALR3,
LINC01491, CYLC2, SPATA19, RNF32, SPATA32, MCHR2-AS1, LINC01500, C9orf153, TTLL5, KDM4D, IZUMO2, PRSS54, MAGEB5, FAM217A, LINC01760, RGPD4-DT, CAPZA3, LINC01718, TSACC, LDHC, DYNLRB2, CFAP107, TCP11, COIL, LARGE-AS1,
ACTRT3, RNF148, LINC01676, SEPTIN4, MS4A6E, EFCAB9, MLF1, LINC01851, LINC01210, LINC01919, LINC01095, CATSPERZ, CCT6B, RFPL3S, PIPSL, CFAP53, ERICH2, CCDC89, RNF113B, TMEM202, IL13, PHACTR2-AS1, TCP10L, LRRC18, MROH2B,
CCIN, TBATA, CCDC158, LINC02372, PPP1R36, RNF133, CAGE1, TEKT3, DYNLT2, SMIM21, MPC1L, SLC36A3, GK3, EFCAB6, LINC01729, BIRC8, PWRN2, LINC00616, AKAP3, SPATA31F1, CDIPTOSP, TEX36, LINC01493, HMGB4, LINC01745,
SPZ1, SPESP1, FSCB, CFAP97D1, PACRG-AS2, HSF5, GARIN2, SPAM1, TSGA10, TTC23L, MBD3L1, LINC01815, DPP10-AS3, LINC01744, GALNTL5, LEMD1, TSSK4, RPL10L, UBE2U, FAM221B, TULP2, CCDC87, FBXO24, C10orf120, ST7-OT4,
MARCHF11, SPANXN5, UBE2L5, USP50, CIMIP4, LINC01717, FAM186B, FAM81B, SAXO1, KLHL10, DLG1-AS1, LRRC27, WDR64, MNS1, FREY1, CCDC182, CCDC42, FANCD2OS, PFN4, TTLL13, STPG4, CMTM2, GOT1L1, TMEM225B, AGBL5,
LINC01350, CFAP184, GGN, C12orf42, PRKACG, SPMIP3, LINC00692, RSPH6A, FRG2KP, CIMIP6, SPMIP4, PHF7, ODF2, APOBEC4, PRSS55, PRC1-AS1, HDGFL1, MORC2-AS1, LINC01255, LINC03156, GARIN1B, C9orf43, TIMD4, AKAP4, ACSBG2
